Insulin/IGF pathway-mitogen activated protein kinase kinase/MAP kinase cascade
Homo sapiens, Harmonizome dataset PANTHER Pathways

Link: http://www.pantherdb.org/pathway/pathDetail.do?clsAccession=P00032
Set type: pathway
Association: protein-pathway associations from curated pathways
Measurement: association by literature curation

Genes (29):
MAP2K2, SOS2, RPS6KA2, MAPK3, RASA1, IGF2, IRS4, MAPK1, RPS6KA4, INS, ELK1, IRS1, FOS, RAF1, MAP2K3, RPS6KA6, RPS6KA5, IRS2, SOS1, MAP2K1, RPS6KB1, RPS6KA1, INSRR, IGF1, RPS6KB2,
IGF2R, IGF1R, INSR, RPS6KA3
